Organism: Xenopus tropicalis
Source: Alliance of Genome Resources disease annotations
Evidence codes: IEA electronic annotation

Associated genes (1):
- mhc2-dab (major histocompatibility complex, class II, DA beta): implicated via orthology, IEA based on HLA-DQB1 (Hsa)

Disease: cervical dystonia
A focal dystonia that is characterized by simultaneous contraction of the agonist and antagonist muscles that control the position of the head contracting during dystonic movement which causes the neck to involuntarily turn to the left, right, upwards, and/or downwards.
Identifier: DOID:0050840
Synonyms: intermittent torticollis; Psychogenic Torticollis; Spasmodic Torticollis; Torticollis; wryneck
Parent terms: is a focal dystonia
